# adult fruitless aSP4 (female) neuron

Organism: Drosophila melanogaster
Source: Alliance of Genome Resources curated wild-type expression

Adult female fruitless-expressing neuron with its cell body in the anterior superior protocerebrum (Yu et al., 2010). It is intrinsic to the lateral protocerebral complex (Yu et al., 2010). The male equivalent of this cell has more extensive arbors in the ring structure (Yu et al., 2010). There are one or two of these cells per hemisphere (Yu et al., 2010). It is also a dopaminergic cell of the PAL cluster (Xie et al., 2018).

Genes expressed here (2):
- fru (fruitless): (adult stage, immunohistochemistry) PMID:24440391; (adult stage, in situ reporter) PMID:24440391
- ple (pale): (adult stage, in situ reporter) PMID:24440391

Identifier: FBbt:00111198
Synonyms: female aSP4 neuron; female aSP4 neuron of the dopaminergic PAL cluster
Parent terms: is a adult fruitless aSP4 neuron; part of female organism
